# beta-aspartyl-peptidase activity

Organism: Bos taurus
Source: Gene Ontology annotations
Aspect: molecular function
Evidence codes: IBA biological aspect of ancestor; IEA electronic annotation; ISS sequence or structural similarity

Catalysis of the cleavage of a beta-linked aspartic residue from the N-terminus of a polypeptide.

Genes annotated directly (1):
- ASRGL1 (asparaginase and isoaspartyl peptidase 1): enables, IEA; ISS; IBA

Identifier: GO:0008798
Parent terms: is a omega peptidase activity; is a threonine-type peptidase activity
